Organism: Homo sapiens
Source: DisGeNET, all sources
Class: Finding

Score 0.3 or more (1):
UMPS

Score 0.1 to 0.3 (5):
ARG1 ASL ASS1 SLC7A7 SLC25A15

Disease: Orotic aciduria
UMLS: C0268128
